Organism: Homo sapiens
Source: Gene Ontology annotations
Aspect: molecular function
Evidence codes: IDA direct assay

Genes annotated directly (1):
- STK38 (serine/threonine kinase 38): enables, IDA (part of DNA damage checkpoint signaling; occurs in site of double-strand break; has input UniProtKB:P62805) PMID:32537488

Further genes annotated to more specific terms (24):
USP15, ANKRD13B, SQSTM1, TP53BP1, PEX6, FAAP20, DDRGK1, DNAJB2, SAYSD1, JARID2, DNAJC2, PLAA, HGS, FAN1, PEX1, UIMC1, VCP, RNF169, CCDC38, ANKRD13A, BARD1, ANKRD13D, RIOK3, BRCA1

GO term: ubiquitin-like protein reader activity
A molecular adaptor that recognizes and binds a target protein containing a ubiquitin-like modification and that brings the target protein into contact with another protein to allow those proteins to function in a coordinated way.
Identifier: GO:0140035
Synonyms: ubiquitination-like modification-dependent protein binding; ubiquitination-like protein reader activity
Parent terms: is a protein-macromolecule adaptor activity
Child terms with annotated genes: ubiquitin-modified protein reader activity (22); UFM1-modified protein reader activity (3)
